# positive regulation of interleukin-23 production

Organism: Macaca mulatta
Source: Gene Ontology annotations
Aspect: biological process
Evidence codes: IEA electronic annotation

Any process that activates or increases the frequency, rate, or extent of interleukin-23 production.

Genes annotated directly: involved in, IEA (6):
- CSF2 (colony stimulating factor 2)
- IFNG (interferon gamma)
- IL17A (interleukin 17A)
- IL17RA (interleukin 17 receptor A)
- MYD88 (MYD88 innate immune signal transduction adaptor)
- PLCG2 (phospholipase C gamma 2)

Identifier: GO:0032747
Synonyms: positive regulation of IL-23 production; up regulation of interleukin-23 production; up-regulation of interleukin-23 production; upregulation of interleukin-23 production
Parent terms: is a positive regulation of cytokine production; is a regulation of interleukin-23 production
Regulates: positively regulates interleukin-23 production
